# glycerophospholipid phospholipase A1 activity

Organism: Bos taurus
Source: Gene Ontology annotations
Aspect: molecular function
Evidence codes: IBA biological aspect of ancestor; IEA electronic annotation; ISS sequence or structural similarity

Catalysis of the reaction: a 1,2-diacyl-sn-glycero-3-phospholipid + H2O = a 2-acyl-sn-glycero-3-phospholipid + a fatty acid + H+. Note that the substrate has a diacyl group attached to the glycerol group.

Genes annotated directly (8):
- PLA2G15 (phospholipase A2 group XV): enables, IEA; ISS
- LIPG (lipase G, endothelial type): enables, IEA; IBA
- PLA1A (phospholipase A1 member A): enables, IBA; IEA
- PLAAT1 (phospholipase A and acyltransferase 1): enables, IEA
- LPL (lipoprotein lipase): enables, IEA; ISS; IBA
- DDHD1 (DDHD domain containing 1): enables, IEA
- ABHD3 (abhydrolase domain containing 3, phospholipase): enables, IEA; ISS; IBA
- LIPC (lipase C, hepatic type): enables, IEA; ISS; IBA

Genes annotated directly: enables, IBA (5):
- A0A3Q1MI16
- PLA2G16 (phospholipase A2, group XVI)
- PNLIP (pancreatic lipase)
- PNLIPRP2 (pancreatic lipase related protein 2)
- PNLIPRP3 (pancreatic lipase related protein 3)

Identifier: GO:0008970
Parent terms: is a A1-type glycerophospholipase activity
